spliceosomal tri-snRNP complex assembly
Nakaseomyces glabratus CBS 138, Gene Ontology annotations

The formation of a tri-snRNP complex containing U4 and U6 (or U4atac and U6atac) snRNAs and U5 snRNAs and associated proteins. This includes reannealing of U4 and U6 (or U4atac and U6atac) snRNAs released from previous rounds of splicing to reform the U4/U6 snRNP (or U4atac/U6atac snRNP) as well as the subsequent association of the U5 snRNP with the U4/U6 snRNP (or U4atac/U6atac snRNP) to form a tri-snRNP that is ready to reassemble into another spliceosome complex.

Identifier: GO:0000244
Synonyms: assembly of spliceosomal tri-snRNP; spliceosomal tri-snRNP assembly
Parent terms: is a spliceosomal snRNP assembly
Aspect: biological process
Evidence codes: IEA electronic annotation

Genes annotated directly (1):
- CAGL0G03025g: acts upstream of or within, IEA
